Phenotype: abolished meiotic DNA double-strand break clipping
Species: Schizosaccharomyces pombe
Database: PomBase single-locus phenotype annotations
Description: A cellular process phenotype in which meiotic DNA double-strand break clipping does not occur. Meiotic DNA double-strand break clipping is the process by which SPO11/Rec12-oligonucleotide complexes are removed from 5' DNA double-strand breaks induced during meiosis.
Identifier: FYPO:0005057
Synonyms: meiotic DNA double-strand break clipping abolished
Parent terms: is a abnormal meiotic recombination

Genes whose perturbation gives this phenotype (1):
- ctp1 (CtIP family endonuclease): ctp1-1 (amino_acid_mutation, Not assayed or wild type, gel electrophoresis) PMID:26130711; ctp1-17 (amino_acid_mutation, Not assayed or wild type, gel electrophoresis) PMID:26130711; ctp1delta (deletion, gel electrophoresis) PMID:26130711; 1 more
